Phenotype: fertilization
Organism: Danio rerio
Source: ZFIN single-gene phenotypes, by affected structure or process
Aspect: biological process
The union of gametes of opposite sexes during the process of sexual reproduction to form a zygote. It involves the fusion of the gametic nuclei (karyogamy) and cytoplasm (plasmogamy).
Identifier: GO:0009566
Synonyms: syngamy
Parent terms: is a reproductive process; part of sexual reproduction
Child terms with annotated genes: single fertilization (10)

Genes whose perturbation gives this phenotype (12):
- ar (androgen receptor): (decreased rate) ar<ihb1226/ihb1226> (AB) ZDB-PUB-180601-5; (decreased rate) ar<ihb1225/ihb1225> (AB) ZDB-PUB-180601-5
- cyp11c1 (cytochrome P450, family 11, subfamily C, polypeptide 1): (disrupted) cyp11c1<ihb284/ihb284> (AB) ZDB-PUB-200403-205
- egf (epidermal growth factor): (decreased frequency) egf<umo20/umo20> (AB) ZDB-PUB-220204-3
- gpr101 (G protein-coupled receptor 101): (decreased rate) gpr101<y630/y630> (EKW) ZDB-PUB-201130-10; (decreased rate) gpr101<y629/y629> (EKW) ZDB-PUB-201130-10
- kdm2aa (lysine demethylase 2A a): (disrupted) kdm2aa<sa9360/sa9360> ZDB-PUB-170815-1; (disrupted) kdm2aa<sa898/sa898> ZDB-PUB-170815-1
- lepr (leptin receptor): (decreased rate) lepr<sa12953/sa12953> ZDB-PUB-220210-10
- mir34a (microRNA 34a): (increased occurrence) mir34a<hza51/hza51> ZDB-PUB-171214-1
- nedd8 (NEDD8 ubiquitin like modifier): (decreased rate of occurrence) nedd8<ihb1227/ihb1227> ZDB-PUB-201002-170
- pax2a (paired box 2a): (decreased occurrence) pax2a<szu2/szu2> ZDB-PUB-201002-185
- stm (starmaker): (decreased occurrence) stm<szu1/+> ZDB-PUB-180502-18; (decreased occurrence) stm<szu1/szu1> ZDB-PUB-180502-18
- tert (telomerase reverse transcriptase): (having decreased processual parts fertilization) tert<hu3430/hu3430> (AB) ZDB-PUB-130201-19
- wwtr1 (WW domain containing transcription regulator 1): (decreased occurrence) wwtr1<swu46/+> (AB/TU) ZDB-PUB-190105-6

Further genes annotated to more specific terms (10):
birc5b, bmb, bncr, dchs1b, irag2, kif5ba, mid1ip1l, ptbp1a, ybx1, zfyve26
